# vacuole (GO:0005773)

Organism: Homo sapiens
Source: miEAA, GO Annotations indirect mature

microRNAs (219):
hsa-let-7a-5p hsa-let-7b-5p hsa-let-7c-5p hsa-let-7d-5p hsa-let-7e-5p hsa-let-7f-5p hsa-let-7g-5p hsa-let-7i-5p hsa-miR-101-3p hsa-miR-106a-5p hsa-miR-106b-5p hsa-miR-10a-5p hsa-miR-10b-5p hsa-miR-122-5p hsa-miR-1227-3p hsa-miR-125b-2-3p hsa-miR-1273c hsa-miR-1273h-5p hsa-miR-128-1-5p hsa-miR-128-2-5p hsa-miR-1285-3p hsa-miR-129-5p hsa-miR-143-3p hsa-miR-149-3p hsa-miR-150-5p
hsa-miR-1537-3p hsa-miR-155-5p hsa-miR-16-5p hsa-miR-17-3p hsa-miR-17-5p hsa-miR-1827 hsa-miR-185-5p hsa-miR-186-3p hsa-miR-196a-3p hsa-miR-196a-5p hsa-miR-200c-5p hsa-miR-202-3p hsa-miR-203b-3p hsa-miR-20a-5p hsa-miR-20b-5p hsa-miR-214-5p hsa-miR-218-5p hsa-miR-22-3p hsa-miR-24-3p hsa-miR-26b-5p hsa-miR-2861 hsa-miR-302a-3p hsa-miR-302b-3p hsa-miR-302c-3p hsa-miR-302d-3p
hsa-miR-302e hsa-miR-3065-3p hsa-miR-30b-3p hsa-miR-30c-1-3p hsa-miR-30c-2-3p hsa-miR-3116 hsa-miR-3120-3p hsa-miR-3122 hsa-miR-3130-3p hsa-miR-3145-5p hsa-miR-3178 hsa-miR-3187-5p hsa-miR-3189-3p hsa-miR-3190-5p hsa-miR-335-5p hsa-miR-339-5p hsa-miR-342-3p hsa-miR-3609 hsa-miR-3614-5p hsa-miR-3667-5p hsa-miR-3689a-3p hsa-miR-3689b-3p hsa-miR-3689c hsa-miR-372-3p hsa-miR-373-3p
hsa-miR-374b-5p hsa-miR-375-3p hsa-miR-383-5p hsa-miR-3913-5p hsa-miR-3926 hsa-miR-3927-3p hsa-miR-3929 hsa-miR-423-3p hsa-miR-4252 hsa-miR-4284 hsa-miR-4421 hsa-miR-4451 hsa-miR-4457 hsa-miR-4458 hsa-miR-4466 hsa-miR-4478 hsa-miR-4486 hsa-miR-4500 hsa-miR-4505 hsa-miR-450a-1-3p hsa-miR-451b hsa-miR-4534 hsa-miR-455-3p hsa-miR-4649-3p hsa-miR-4649-5p
hsa-miR-4650-3p hsa-miR-4655-5p hsa-miR-4696 hsa-miR-4708-5p hsa-miR-4722-5p hsa-miR-4725-5p hsa-miR-4728-5p hsa-miR-4731-5p hsa-miR-4736 hsa-miR-4763-5p hsa-miR-4770 hsa-miR-4787-5p hsa-miR-4793-3p hsa-miR-484 hsa-miR-485-5p hsa-miR-495-3p hsa-miR-5003-3p hsa-miR-5007-5p hsa-miR-504-3p hsa-miR-508-5p hsa-miR-5089-5p hsa-miR-512-3p hsa-miR-513b-5p hsa-miR-5186 hsa-miR-5189-5p
hsa-miR-5192 hsa-miR-519a-3p hsa-miR-519b-3p hsa-miR-519c-3p hsa-miR-519d-3p hsa-miR-520a-3p hsa-miR-520b-3p hsa-miR-520c-3p hsa-miR-520d-3p hsa-miR-520e-3p hsa-miR-520g-3p hsa-miR-520h hsa-miR-526b-3p hsa-miR-548ae-3p hsa-miR-548ah-3p hsa-miR-548ah-5p hsa-miR-548aj-3p hsa-miR-548am-3p hsa-miR-548aq-3p hsa-miR-548c-3p hsa-miR-548j-3p hsa-miR-548q hsa-miR-548s hsa-miR-548x-3p hsa-miR-550a-3p
hsa-miR-550b-2-5p hsa-miR-5588-3p hsa-miR-5589-5p hsa-miR-5684 hsa-miR-5688 hsa-miR-5690 hsa-miR-5694 hsa-miR-5699-3p hsa-miR-5787 hsa-miR-582-5p hsa-miR-6088 hsa-miR-612 hsa-miR-618 hsa-miR-619-5p hsa-miR-6499-5p hsa-miR-6500-3p hsa-miR-6501-3p hsa-miR-6506-5p hsa-miR-6512-3p hsa-miR-6513-5p hsa-miR-6514-3p hsa-miR-6514-5p hsa-miR-655-5p hsa-miR-661 hsa-miR-665
hsa-miR-6720-5p hsa-miR-6729-5p hsa-miR-6731-5p hsa-miR-6746-5p hsa-miR-675-5p hsa-miR-6771-3p hsa-miR-6771-5p hsa-miR-6777-5p hsa-miR-6778-3p hsa-miR-6779-5p hsa-miR-6780a-5p hsa-miR-6781-5p hsa-miR-6785-5p hsa-miR-6788-5p hsa-miR-6799-5p hsa-miR-6808-5p hsa-miR-6811-3p hsa-miR-6813-3p hsa-miR-6814-5p hsa-miR-6825-5p hsa-miR-6831-5p hsa-miR-6847-3p hsa-miR-6849-3p hsa-miR-6860 hsa-miR-6878-5p
hsa-miR-6883-5p hsa-miR-6884-5p hsa-miR-6889-5p hsa-miR-6893-5p hsa-miR-6894-3p hsa-miR-7106-5p hsa-miR-7160-5p hsa-miR-766-3p hsa-miR-7703 hsa-miR-7977 hsa-miR-8055 hsa-miR-8082 hsa-miR-8085 hsa-miR-887-5p hsa-miR-92a-3p hsa-miR-93-5p hsa-miR-939-3p hsa-miR-940 hsa-miR-98-5p
